Organism: Homo sapiens
Source: Harmonizome dataset HMDB Metabolites of Enzymes
Set type: metabolite
Association: protein-metabolite associations by manual literature curation
Measurement: association by literature curation

Genes (34):
APOA1 APOA4 APOA5 APOB APOC3 APOE CD36 CEL CES1 CETP CPT1A CPT1B CPT2 DGAT1 DGAT2 LIPA LIPC LIPE LIPF LIPG LPL MGLL MOGAT1 MOGAT2 MOGAT3
MTTP P4HB PLB1 PNLIP PNLIPRP1 PNLIPRP2 PNPLA3 PNPLA4 SLC27A1

Gene list: TG(20:5(5Z,8Z,11Z,14Z,17Z)/24:0/22:6(4Z,7Z,10Z,13Z,16Z,19Z))
Link: http://www.hmdb.ca/metabolites/HMDB55711
